Gene list: increased kidney weight
Species: Mus musculus (genes given as human orthologs)
Database: Harmonizome dataset MPO Gene-Phenotype Associations
Description: greater weight of the organs responsible for urine secretion (Mammalian Phenotype Ontology, MP_0003917)
Link: http://www.informatics.jax.org/searches/Phat.cgi?id=MP:0003917
Set type: phenotype
Association: gene-phenotype associations from phenotyping studies of knockout mice
Measurement: association by various assays depending on phenotype

Genes (46):
ADAMTS1, AGPAT2, AGT, ALMS1, ANK1, ANKRD26, ATP12A, BCKDK, CAV1, CDKN1A, CDKN1B, CXCR2, CYP11B2, CYS1, FABP2, FAIM2, G6PC1, GDF15, GDNF, GSTK1, GSTZ1, HP, INVS, KLF3, LEP,
LHCGR, LRRK2, LYST, MARVELD2, MGP, MPV17, MYO1E, NEK8, NPHP3, NPHS1, OCA2, PKD1, PKD2, PKHD1, PLCB1, PREP, RDH16, UBE2E2, WHRN, XYLT2, ZMPSTE24
